GO term: SLIK (SAGA-like) complex
Species: Rattus norvegicus
Database: Gene Ontology annotations
Description: A SAGA-type histone acetyltransferase complex that contains a smaller form of Spt7 (lacking the SPT8 binding region) than the fungal SAGA complex, and consequently lacks Spt8. The complex is involved in the yeast retrograde response pathway, which is important for gene expression changes during mitochondrial dysfunction.
Identifier: GO:0046695
Synonyms: SAGA (alt) complex; SALSA complex; SLIK/SALSA complex
Parent terms: is a SAGA-type complex
Aspect: cellular component
Evidence codes: IEA electronic annotation

Genes annotated directly (2):
- Taf6 (TATA-box binding protein associated factor 6): part of, IEA
- Taf6l (TATA-box binding protein associated factor 6 like): part of, IEA
